Set: PMC6393869-6480865.f1.xlsx-工作表1-UP-regulated Genes
Species: Homo sapiens
Database: Enrichr library Rummagene signatures
Study: PMC6393869
Set type: gene sets mined from supplementary tables of open-access papers
Resource: https://rummagene.com/

Labelled up (26):
- ANGPTL4 (angiopoietin like 4)
- CHST11 (carbohydrate sulfotransferase 11)
- DUSP4 (dual specificity phosphatase 4)
- EDN1 (endothelin 1)
- EGFR (epidermal growth factor receptor)
- ENTPD1 (ectonucleoside triphosphate diphosphohydrolase 1)
- FLT1 (fms related receptor tyrosine kinase 1)
- FXYD5 (FXYD domain containing ion transport regulator 5)
- FYB1 (FYN binding protein 1)
- GBP1 (guanylate binding protein 1)
- GBP2 (guanylate binding protein 2)
- GBP3 (guanylate binding protein 3)
- GNG11 (G protein subunit gamma 11)
- MS4A4A (membrane spanning 4-domains A4A)
- MS4A4E (membrane spanning 4-domains A4E)
- NCKAP1L (NCK associated protein 1 like)
- NFE2L3 (NFE2 like bZIP transcription factor 3)
- OGFRL1 (opioid growth factor receptor like 1)
- PCDH17 (protocadherin 17)
- PTPN22 (protein tyrosine phosphatase non-receptor type 22)
- SAMHD1 (SAM and HD domain containing deoxynucleoside triphosphate triphosphohydrolase 1)
- SPRY1 (sprouty RTK signaling antagonist 1)
- STK10 (serine/threonine kinase 10)
- TCF4 (transcription factor 4)
- ZNF395 (zinc finger protein 395)
- ZNF532 (zinc finger protein 532)
